L-serine metabolic process (GO:0006563)
Mus musculus, miEAA, GO Annotations indirect mature

microRNAs (3):
- mmu-miR-30e-5p
- mmu-miR-140-5p
- mmu-miR-124-3p
